Organism: Homo sapiens
Source: miEAA, GO Annotations indirect mature

microRNAs (146):
- hsa-miR-1-3p
- hsa-miR-10a-3p
- hsa-miR-1208
- hsa-miR-122-5p
- hsa-miR-1224-3p
- hsa-miR-124-5p
- hsa-miR-125b-5p
- hsa-miR-126-5p
- hsa-miR-1260a
- hsa-miR-1260b
- hsa-miR-1277-5p
- hsa-miR-1297
- hsa-miR-1303
- hsa-miR-1304-3p
- hsa-miR-130a-3p
- hsa-miR-130a-5p
- hsa-miR-130b-3p
- hsa-miR-140-3p
- hsa-miR-145-5p
- hsa-miR-1468-3p
- hsa-miR-150-5p
- hsa-miR-155-5p
- hsa-miR-15a-5p
- hsa-miR-15b-5p
- hsa-miR-16-5p
- hsa-miR-186-5p
- hsa-miR-18a-5p
- hsa-miR-18b-5p
- hsa-miR-195-5p
- hsa-miR-19a-3p
- hsa-miR-19b-3p
- hsa-miR-203a-3p
- hsa-miR-204-5p
- hsa-miR-205-5p
- hsa-miR-211-5p
- hsa-miR-2115-5p
- hsa-miR-218-5p
- hsa-miR-23a-3p
- hsa-miR-23b-3p
- hsa-miR-23c
- hsa-miR-26a-5p
- hsa-miR-26b-5p
- hsa-miR-296-3p
- hsa-miR-301a-3p
- hsa-miR-301b-3p
- hsa-miR-302a-5p
- hsa-miR-3163
- hsa-miR-3200-3p
- hsa-miR-33a-5p
- hsa-miR-33b-5p
- hsa-miR-340-5p
- hsa-miR-342-3p
- hsa-miR-345-5p
- hsa-miR-3646
- hsa-miR-3658
- hsa-miR-3662
- hsa-miR-3666
- hsa-miR-3691-3p
- hsa-miR-376a-3p
- hsa-miR-376b-3p
- hsa-miR-383-3p
- hsa-miR-3926
- hsa-miR-3978
- hsa-miR-424-5p
- hsa-miR-4274
- hsa-miR-4295
- hsa-miR-4433a-5p
- hsa-miR-4444
- hsa-miR-4465
- hsa-miR-4477a
- hsa-miR-4484
- hsa-miR-4517
- hsa-miR-4524a-5p
- hsa-miR-4524b-3p
- hsa-miR-4524b-5p
- hsa-miR-4528
- hsa-miR-454-3p
- hsa-miR-4639-5p
- hsa-miR-4645-3p
- hsa-miR-4671-3p
- hsa-miR-4717-3p
- hsa-miR-4724-3p
- hsa-miR-4729
- hsa-miR-4735-3p
- hsa-miR-4742-5p
- hsa-miR-4753-5p
- hsa-miR-4760-3p
- hsa-miR-4790-3p
- hsa-miR-483-5p
- hsa-miR-496
- hsa-miR-497-3p
- hsa-miR-497-5p
- hsa-miR-503-5p
- hsa-miR-504-5p
- hsa-miR-508-5p
- hsa-miR-510-3p
- hsa-miR-516a-3p
- hsa-miR-516b-3p
- hsa-miR-5195-3p
- hsa-miR-545-3p
- hsa-miR-545-5p
- hsa-miR-548ac
- hsa-miR-548ae-3p
- hsa-miR-548ah-3p
- hsa-miR-548aj-3p
- hsa-miR-548am-3p
- hsa-miR-548an
- hsa-miR-548aq-3p
- hsa-miR-548bb-3p
- hsa-miR-548c-3p
- hsa-miR-548d-3p
- hsa-miR-548e-5p
- hsa-miR-548h-3p
- hsa-miR-548j-3p
- hsa-miR-548n
- hsa-miR-548x-3p
- hsa-miR-548z
- hsa-miR-562
- hsa-miR-5692a
- hsa-miR-5696
- hsa-miR-579-3p
- hsa-miR-586
- hsa-miR-615-3p
- hsa-miR-622
- hsa-miR-642b-5p
- hsa-miR-646
- hsa-miR-6508-5p
- hsa-miR-653-5p
- hsa-miR-664b-3p
- hsa-miR-6736-3p
- hsa-miR-6760-3p
- hsa-miR-6768-3p
- hsa-miR-6776-3p
- hsa-miR-6796-3p
- hsa-miR-6814-5p
- hsa-miR-6819-3p
- hsa-miR-6838-5p
- hsa-miR-6844
- hsa-miR-6867-5p
- hsa-miR-6877-3p
- hsa-miR-708-3p
- hsa-miR-7109-3p
- hsa-miR-7162-5p
- hsa-miR-7856-5p
- hsa-miR-8067
- hsa-miR-9-5p

microRNA set: L-serine biosynthetic process (GO:0006564)
